Organism: Rattus norvegicus
Source: Gene Ontology annotations
Aspect: biological process
Evidence codes: IEA electronic annotation; IEP expression pattern; IMP mutant phenotype; ISO sequence orthology; ISS sequence or structural similarity

Genes annotated directly (8):
- Bloc1s6 (biogenesis of lysosomal organelles complex 1 subunit 6): involved in, IEA
- Csf1r (colony stimulating factor 1 receptor): involved in, IMP PMID:33450391
- Fxr1 (FMR1 autosomal homolog 1): involved in, ISS; IEA; ISO
- Mef2c (myocyte enhancer factor 2C): involved in, IEP PMID:18949272
- Neurod1 (neuronal differentiation 1): acts upstream of or within, ISO | involved in, ISS; ISO
- Pten (phosphatase and tensin homolog): involved in, ISO
- Reln (reelin): involved in, IMP PMID:15459104
- Tuba1a (tubulin, alpha 1A): involved in, ISO

Genes annotated directly: acts upstream of or within, ISO (21):
Fezf2, Scn2a, Sct, Atat1, Lef1, Vps13b, Btg2, Pomt2, Nr2e1, Bcas2, Lmx1a, Neurod6, Smo, Emx2, Pomgnt1, Drd1, Large1, Pianp, Fbxo41, Kcnq2, Kif3a

Genes annotated directly: involved in, IEA; ISO (4):
- Prox1 (prospero homeobox 1)
- Mdk (midkine)
- Fxr2 (FMR1 autosomal homolog 2)
- Tmem108 (transmembrane protein 108)

GO term: dentate gyrus development
The process whose specific outcome is the progression of the dentate gyrus over time, from its formation to the mature structure. The dentate gyrus is one of two interlocking gyri of the hippocampus. It contains granule cells, which project to the pyramidal cells and interneurons of the CA3 region of the ammon gyrus.
Identifier: GO:0021542
Parent terms: is a animal gross anatomical part developmental process; part of hippocampus development
